# photoreceptor outer segment membrane

Organism: Mus musculus
Source: Gene Ontology annotations
Aspect: cellular component
Evidence codes: IBA biological aspect of ancestor; IDA direct assay; IEA electronic annotation; ISO sequence orthology; ISS sequence or structural similarity

The membrane surrounding the outer segment of a vertebrate photoreceptor.

Genes annotated directly (21):
- Rom1 (rod outer segment membrane protein 1): located in, IDA PMID:18654668
- Gnat2 (G protein subunit alpha transducin 2): located in, IDA PMID:23516284
- Prom1 (prominin 1): located in, ISO
- Guca1a (guanylate cyclase activator 1a (retina)): is active in, IEA; ISO
- Gngt2 (guanine nucleotide binding protein (G protein), gamma transducing activity polypeptide 2): located in, IDA PMID:23516284
- Gucy2e (guanylate cyclase 2e): is active in, IBA; IEA; ISO | located in, IDA PMID:21598940; ISO; IEA
- Ank3 (ankyrin 3, epithelial): is active in, ISO | located in, IDA PMID:19299621
- Pde6a (phosphodiesterase 6A, cGMP-specific, rod, alpha): is active in, IBA; ISO | located in, ISS
- Gucy2f (guanylate cyclase 2f): located in, ISO; IEA
- Gnb1 (guanine nucleotide binding protein (G protein), beta 1): located in, ISO
- Pde6h (phosphodiesterase 6H, cGMP-specific, cone, gamma): is active in, IBA
- Rho (rhodopsin): is active in, ISO | located in, ISS; ISO; IEA
- Cngb1 (cyclic nucleotide gated channel beta 1): located in, IDA PMID:19299621
- Cnga1 (cyclic nucleotide gated channel alpha 1): located in, IDA PMID:15634774; IDA PMID:18654668
- Cdhr1 (cadherin-related family member 1): located in, IDA PMID:18654668
- Prph (peripherin): located in, IDA PMID:10414956
- Phlpp2 (PH domain and leucine rich repeat protein phosphatase 2): located in, ISO
- Gnb3 (guanine nucleotide binding protein (G protein), beta 3): located in, IDA PMID:23516284
- Prcd (photoreceptor disc component): is active in, IBA | located in, IDA PMID:27509380; IDA PMID:27613864; IEA; ISO
- Pde6g (phosphodiesterase 6G, cGMP-specific, rod, gamma): is active in, IBA
- Pde6b (phosphodiesterase 6B, cGMP, rod receptor, beta polypeptide): is active in, IBA; ISO | located in, ISS

Shown not to apply (1):
- Rdh11 (retinol dehydrogenase 11): located in, IDA PMID:15790565

Identifier: GO:0042622
Parent terms: is a ciliary membrane; part of photoreceptor outer segment
